Gene list: MP_ABNORMAL_LYSINE_LEVEL
Species: Mus musculus
Database: MSigDB 2026.2.Mm, Mammalian Phenotype Ontology
Description: anomaly in the amount of lysine (2,6-diaminohexanoic acid), an essential alpha-amino acid used in protein biosynthesis; in humans, lysine plays additional roles in the crosslinking of collagen polypeptides, uptake of essential mineral nutrients, and in the production of carnitine, which is key in fatty acid metabolism; it is also involved in epigenetic regulation by means of histone modification
Exact source: MP:0030720

Members (8):
- Slc3a1 (solute carrier family 3, member 1)
- Aldh7a1 (aldehyde dehydrogenase family 7, member A1)
- Slc7a7 (solute carrier family 7 (cationic amino acid transporter, y+ system), member 7)
- Slc7a9 (solute carrier family 7 (cationic amino acid transporter, y+ system), member 9)
- Aass (aminoadipate-semialdehyde synthase)
- Slc38a4 (solute carrier family 38, member 4)
- Nadk2 (NAD kinase 2, mitochondrial)
- Hnf1a (HNF1 homeobox A)
